Organism: Mus musculus
Source: CellMarker 2.0
Tissue: Brain
Condition: Lung Cancer

Marker genes (2):
- Mrc1 (mannose receptor, C type 1): reported as CD206; experiment (PMID 32496556)
- Iba1 (induction of brown adipocytes 1): experiment (PMID 32496556)

Cell type: M2 macrophage, Brain, Lung Cancer
Cell Ontology: CL:0000890
Papers: Nicotine promotes brain metastasis by polarizing microglia and suppressing innate immune function. The Journal of experimental medicine 2020 (PMID 32496556)
